Organism: Macaca mulatta
Source: Gene Ontology annotations
Aspect: molecular function
Evidence codes: IBA biological aspect of ancestor; IEA electronic annotation

Genes annotated directly (3):
- GPR50: enables, IEA
- MTNR1A: enables, IEA
- RORB: enables, IBA

GO term: melatonin receptor activity
Combining with melatonin, N-acetyl-5-methoxytryptamine, to initiate a change in cell activity. Melatonin is a neuroendocrine substance that stimulates the aggregation of melanosomes in melanophores, thus lightening the skin.
Identifier: GO:0008502
Parent terms: is a G protein-coupled receptor activity
